Organism: Mus musculus
Source: miEAA, miRBase Seed family mature

microRNAs (1):
mmu-miR-374c-3p

microRNA set: CUUAGCA
